# Rna exosome complexes (RNAEXO)

Organism: Drosophila melanogaster
Source: FlyBase gene groups

Nuclear exosome complex (RNA-EXO) (10):
Csl4, Dis3, Mtr3, Rrp4, Rrp40, Rrp42, Rrp45, Rrp46, Rrp6, Ski6

Cytoplasmic exosome complex (RNA-EXOC) (9):
Csl4, Dis3, Mtr3, Rrp4, Rrp40, Rrp42, Rrp45, Rrp46, Ski6

Identifier: FBgg0001939
Child terms with annotated genes: Nuclear exosome complex (RNA-EXO) (10); Cytoplasmic exosome complex (RNA-EXOC) (9)
